ZNF600 (zinc finger protein 600)
Homo sapiens, ChEA3, ARCHS4 co-expression library

Content: the 300 genes whose expression follows the factor's most closely across public RNA-seq samples

Co-expressed genes (300):
FXYD4, ZNF578, DHFRP1, ATP6V1B1, EIF2S2P2, DHFRP2, B2M, CSNK1A1P1, OR4F13P, FHIP2B, SCO1, SMIM1, RPS26P13, FUCA2, C1GALT1P1, UCKL1, TRIML2, SH2D1B, RNASEH1, APOBEC3G, AKR1B1P4, BTF3P13, ZNF808, STAT4, RPL21P120,
ABCD1P2, PRSS8, POLR3K, ZNF611, USP9YP5, BOLA2, RPL21P18, DPPA3P1, PSME2, GSTO3P, RPL21P11, REEP5, IL2RG, PYHIN1, CDC42SE2, PRKCQ, PSME2P2, SNRPGP7, DPPA3, PTPRCAP, SH2D2A, PRF1, TNFRSF9, TRAC, DHODH,
HLA-J, B3GALNT2, TXNL1P1, HELB, STAG3L5P, RNF125, RPL21P135, ARHGDIB, NFE2L1, RANGRF, S1PR5, SLFN12L, MTND2P29, CHEK2P2, CCR8, ZNF526, GPR171, GNB1, RPL21P2, PCED1B, SLC25A1P4, FAM168B, TNFAIP8, SP100, RPL21P131,
TCF23, ZC3H7B, YWHAG, MTATP6P2, GAGE10, ZNF684, RHOH, LAMTOR5P1, USP5, SREBF2, PTPA, TRBV6-5, RPL9P18, RPS14P8, SAMSN1, GANAB, TRAV8-4, TENT5A, OR7E93P, MTCO1P2, HDLBP, WDR59, PTPRC, TRIM22, TMSB4XP3,
CMC1, ATN1, TPTE2P2, CTSW, CD2, ARHGAP35, ACAD10, APP, CDC42BPB, SYTL3, HDGF, TAGAP, HLA-H, OR7D2, ZC3H12D, TSC22D3, GCNT7, ABL1, RPS2P24, RPL21P39, QTMAN, RPL21P67, CLEC2B, ZNHIT3, MTCO1P22,
NDST1, U2AF2, UBA1, PSMB8, GOLGA7, DAB2IP, TRAF3IP3, CD3E, PRRC2B, CENPB, KLRD1, DBIP1, NACC1, HMGB1P8, MTCO1P18, PSMB9, ZNF385C, ZNF90, TPM3P9, TNPO2, DCTN1, SP110, TRGV4, RPL21P10, ZNF716,
SLC25A45, CD6, ANKRD52, PRRC2A, BLTP2, EEF1A1P9, ZNF713, MARVELD2, TRAV8-3, RNF187, FASTKD1, F2RL3, B4GALT2, MTCO1P24, DYNLL2, SCRN1, RHBG, PPP1R2P1, STK4, RPL13AP7, CCL5, FBXL19, FAM168A, PMM2, PRPF19,
CAMSAP3, PHF11, ZNF701, MPRIP, DAZAP2, P2RY10, NLGN2, SLC38A6, ZNF101, TRBC2, FAM221A, PIK3CG, CD3D, GTF2IP7, CD96, ZNF850, SPTAN1, GDI1, RPL36P4, TPM3P6, PKD1L2, IFITM1, TSLIG3C, ARF3, TRAF7,
ABHD1, PKM, SYNRG, SLC26A8, PTMS, NELFB, CHD4, PRKCH, FBXW10, PARP15, EIF4G1, CD53, CA5A, LZTS2, MTCO1P53, CD247, BTBD2, GPR107, CNOT6L, SSRP1, DNAJC5, LRP3, ATXN7L3, RPS3AP5, FKBP10,
AP2B1, NT5DC2, OLA1P3, IPO7, ATG9B, PGBD4, LMNB2, APOC1P1, FSBP, MTA1, DYNC1H1, MORN3, LMX1B, RPL21P7, TRIM73, LSM14B, ZNF358, ITM2B, PRKACA, HYPK, GZMM, KLC2, FLAD1, ARHGEF11, MARCKSL1P2,
RPL21P17, LY9, FLT3LG, RPS26P11, TUBB, CTNNA1, PDCD4, SRSF7, PRR13, SCML4, COMMD8, DVL1, PRMT3, NLRP2, VTI1A, ISG20, BTF3P5, BCAS4, DCP1A, MLLT1, MTND2P9, CUEDC1, IRF1, AKT1, BAG6,
CLSTN1, CFAP92, YWHAE, ATP2A2, PPP2R5C, EEF1A1P22, KDM7A, ZNF512B, RPS3AP49, PABIR3, NANOG, GLYR1, TSLIG1, CTIF, PSME1, PIP5K1C, SP140L, EEF2, TOMM20, RPL21P9, HSPA8P8, RPS26P3, ZNG1E, PPP2R1A, ZNF664
